GOBP_HRI_MEDIATED_SIGNALING
Homo sapiens, MSigDB 2026.2.Hs, GO biological process

HRI-mediated signaling

Exact source: GO:0140468

Members (9):
- ATAD3A (ATPase family AAA domain containing 3A)
- ATF4 (activating transcription factor 4)
- DDIT3 (DNA damage inducible transcript 3)
- DELE1 (DAP3 binding cell death enhancer 1)
- EIF2AK1 (eukaryotic translation initiation factor 2 alpha kinase 1)
- EIF2S1 (eukaryotic translation initiation factor 2 subunit alpha)
- KCMF1 (potassium channel modulatory factor 1)
- OMA1 (OMA1 zinc metallopeptidase)
- UBR4 (ubiquitin protein ligase E3 component n-recognin 4)
